Gene set: inositol
Species: Homo sapiens
Database: Harmonizome dataset GeneRIF Biological Term Annotations
Description: Any cyclohexane-1,2,3,4,5,6-hexol. (Chemical Entities of Biological Interest Ontology, CHEBI_24848)
Set type: biological term
Association: gene-biological term associations from literature-supported statements describing functions of genes
Measurement: association by literature curation

Genes (119):
ADARB1, AGTRAP, AHCYL1, ALB, APPL1, ARRB2, ATP1A1, BCL2, BCL2L1, BST2, CABP1, CBL, CCNB1, CD300A, CD7, CDH1, CDH13, CDK1, CSNK2A1, CXCL14, EGF, EGFR, ERLIN2, ERN1, EXOC7,
FAS, FCER1G, FCGR2A, FCGR2B, FGF2, FSHR, GJA1, GJB2, GNAS, GNRHR, GPR132, GPR68, HDAC3, HGF, HIP1, HIP1R, IL4R, IL6, IMPA1, IMPA2, INO80, INPP1, INPP4B, INPP5D, INPP5E,
INPP5K, INPPL1, IP6K1, IP6K2, IPMK, IPPK, ITPK1, ITPKA, ITPKB, ITPKC, ITPR1, ITPR2, ITPR3, JAK2, KISS1, KRAS, LAG3, MCL1, MIR155, MIR21, MTM1, MTOR, NFKB1, NOD2, NOLC1,
NR5A1, NR5A2, OCRL, PDCD4, PFN1, PHETA1, PHETA2, PI4K2A, PIP4K2A, PIP5K1C, PKD1, PKD2, PLCD1, PLCG1, PPIP5K2, PPP1CA, PPP1R1B, PRKCD, PSEN1, PTEN, PTGFR, PTGS2, PTPRQ, RAB5A, RALA,
RASA3, RIPK2, RUNX2, SDC4, SESTD1, SLC5A3, STIM2, TNF, TNFRSF10C, TRPC1, TRPC4, TRPC5, TRPC6, TRPV4, TSHR, UBE2G2, WNK1, XIAP, XRCC6
